Organism: Homo sapiens
Source: miEAA, NPInter mature

microRNAs (38):
- hsa-miR-548i
- hsa-miR-548j-5p
- hsa-miR-548d-3p
- hsa-miR-19b-1-5p
- hsa-miR-548a-5p
- hsa-miR-575
- hsa-miR-454-3p
- hsa-miR-3163
- hsa-miR-132-3p
- hsa-miR-644a
- hsa-miR-4295
- hsa-miR-549a-3p
- hsa-miR-130a-3p
- hsa-miR-1256
- hsa-miR-548n
- hsa-miR-148b-3p
- hsa-miR-559
- hsa-miR-337-3p
- hsa-miR-548b-3p
- hsa-miR-301b-3p
- hsa-miR-1825
- hsa-miR-3119
- hsa-miR-4275
- hsa-miR-301a-3p
- hsa-miR-548w
- hsa-miR-147a
- hsa-miR-548h-5p
- hsa-miR-222-3p
- hsa-miR-338-3p
- hsa-miR-152-3p
- hsa-miR-148a-3p
- hsa-miR-892a
- hsa-miR-489-3p
- hsa-miR-19a-3p
- hsa-miR-548c-3p
- hsa-miR-212-3p
- hsa-miR-188-3p
- hsa-miR-130b-3p

microRNA set: PDE1C
